Disease: Myxoma
Species: Rattus norvegicus
Database: Rat Genome Database disease ontology annotations
Description: A benign neoplasm derived from connective tissue, consisting chiefly of polyhedral and stellate cells that are loosely embedded in a soft mucoid matrix, thereby resembling primitive mesenchymal tissue. It occurs frequently intramuscularly where it may be mistaken for a sarcoma. It appears also in the jaws and the skin. (From Stedman, 25th ed)
Identifier: DOID:9003253
Synonyms: Myxomas
Parent terms: is a Connective Tissue Neoplasms
Child terms with annotated genes: Carney complex (2); X-linked cardiac valvular dysplasia (1); Odontogenic Myxoma (1); Familial Atrial Myxoma (1)
Evidence codes: ISO sequence orthology

Genes annotated directly (1):
- Prkar1a (protein kinase cAMP-dependent type I regulatory subunit alpha): ISO PMID:10973256

Further genes annotated to more specific terms (3):
Tp53, Flna, Myh8
